Insulin receptor substrate 2 (IRS2)
Therapeutic Target Database, clinical trial target

Gene: IRS2
Synonyms: IRS-2
Function: May mediate the control of various cellular processes by insulin.

Drugs by highest clinical status
Phase 1/2: NT219
